microRNA set: negative regulation of dendritic spine morphogenesis
Species: Homo sapiens
Database: miEAA, miRPathDB GO Biological process mature

microRNAs (1):
- hsa-miR-200c-3p
